Pseudolymphoma
Homo sapiens, Enrichr library DisGeNET

Set type: genes associated with a disease
Resource: https://www.disgenet.org

Genes (18):
B3GAT1 BCL2 CKAP4 DYRK2 FYRD1 ICOS IL3RA KNTC1 MIR150 NOTCH2 PTPN6 RANGAP1 RPE65 SPHK1 SPHK2 TP63 UVRAG VEGFA
